Organism: Homo sapiens
Source: Harmonizome
SNP-phenotype associations curated by ClinVar users from various sources

Hypertrichosis: ARID1B
Polycythemia: JAK2, VHL
  Abnormally high mass or concentration of red blood cells in the blood, either due to an increase in erythropoiesis or a decrease in plasma volume. (Experimental Factor Ontology, EFO_0005804)
Rh-null: RHAG
Rickets: VDR
  A bone remodeling disease that has_material_basis_in a vitamin D deficiency in children which results_in softening and deformity located_in bone. (Experimental Factor Ontology, EFO_0005583)
Epistaxis: ACVRL1
  Bleeding from the nose. (Experimental Factor Ontology, EFO_0003895)
EPILE: GABRG2
Hyperpigmentation: KITLG
  excess of pigment in any or all tissues or a part of a tissue (Mammalian Phenotype Ontology, MP_0001188)
Hyperactivity: PQBP1
HEXOSAMINIDASE: HEXB
Tibia: LMBR1
  The shin bone: the inner and larger bone of the leg below the knee; it articulates with the femur and head of the fibula above and with the talus below. (BRENDA Tissue and Enzyme Source Ontology, BTO_0001252)
Moderate: CELSR1
Poikiloderma: USB1
  Poikiloderma refers to a patch of skin with (1) reticulated hypopigmentation and hyperpigmentation, (2) wrinkling secondary to epidermal atrophy, and (3) telangiectasias. (Human Phenotype Ontology, HP_0001029)
FACTOR: F9, ZNF160
Neuroblastoma Susceptibility: ALK
Temperature-sensitive oculocutaneous albinism: TYR
Albinism: OCA2, TYR, TYRP1
  An abnormal reduction in the amount of pigmentation (reduced or absent) of skin, hair and eye (iris and retina). (Human Phenotype Ontology, HP_0001022)
Predisposition to neuroblastoma: PHOX2B
Albinism or congenital nystagmus: OCA2, PAX6, SLC45A2, TYR
Nonsyndromic Oculocutaneous Albinism: OCA2, TYR
Tyrosinase-positive oculocutaneous albinism: ATP5ME, MC1R, OCA2, PDE6B
Ocular albinism: GPR143, NR2E3, TYR
Melanoma and neural system tumor syndrome: CDKN2A
Global developmental delay - lung cysts - overgrowth - Wilms tumor syndrome: DICER1
Familial Periodic Fever: SCNN1A, TNFRSF1A
STAT3-related early-onset multisystem autoimmune disease: STAT3
STAT3 gain of function: STAT3
Neurocirculatory asthenia: SLC6A2
  A somatoform disorder that involves heart disease symptoms without any identifiable physiological abnormatlities. (Human Disease Ontology, DOID_11569)
Factor 5 and Factor V: MCFD2
Axial myopathy: RYR1
Axial hypotonia: FOXG1

Collection: ClinVar Gene-Phenotype Associations 2025
